Disease: Amino Acid Metabolism, Inborn Errors
Species: Homo sapiens
Database: Comparative Toxicogenomics Database
Identifier: MESH:D000592

Marker or mechanism genes (13):
- AHCY (adenosylhomocysteinase): PMID 15024124
- ALDH6A1 (aldehyde dehydrogenase 6 family member A1): PMID 10947204
- ARG1 (arginase 1): PMID 21239484
- D2HGDH (D-2-hydroxyglutarate dehydrogenase): PMID 15609246
- EIF2AK4 (eukaryotic translation initiation factor 2 alpha kinase 4): PMID 21239484
- GAMT (guanidinoacetate N-methyltransferase): PMID 15651030
- GCLC (glutamate-cysteine ligase catalytic subunit): PMID 10515893
- MAT1A (methionine adenosyltransferase 1A): PMID 7560086, 8770875
- PRODH (proline dehydrogenase 1): PMID 17412540
- PSPH (phosphoserine phosphatase): PMID 14673469
- SECISBP2 (SECIS binding protein 2): PMID 16228000
- SLC7A7 (solute carrier family 7 member 7): PMID 11544277
- XPC (XPC complex subunit, DNA damage recognition and repair factor): PMID 9804340
